Transcription factor: SAFB2 (scaffold attachment factor B2)
Species: Homo sapiens
Database: ChEA3 tissue library, urinary
Content: genes co-expressed with the factor in samples of this tissue

Co-expressed genes (300):
ZGLP1, MARCHF9, FAM3A, SLC26A11, TRPV1, TBC1D17, LY6G5B, DRC3, SCAMP4, EPN1, FAM131A, INTS11, RABL2B, GATD1, ING5, RBM23, HEMK1, POMT2, C15orf40, ENDOV, ANKRD54, ASB16, ZNF789, APBA3, FUT2BP,
RP11-606M12.1, AC009967.3, RILPL1, EMC10, DZANK1, SPACA7, SPRYD4, PRAM1, NPAP1P3, TBXA2R, ZNHIT1, GATAD1, TRAPPC5, MYL10, SSU72, PRKN, NRDE2, HEATR9, ORAI2, AC005176.2, RP11-229P13.2, FANCD2OS, SCAND2P, AC006509.7, BRICD5,
KLHDC4, COQ4, WDR73, CCDC24, DHRS7B, AC092933.4, RPS20P22, PNLIPP1, AC110926.4, EXD1, PLCXD1, PDILT, PSPN, WDR90, ZDHHC24, CYB561A3, YIPF4, RPL7AP65, AC010287.1, LRRC36, OPA3, ZRSR2, CHST12, LY6G5C, UBE2L5,
DRC8, APOF, MTCO1P15, RP11-333E13.4, GREB1, DDX17, RP4-800G7.2, LAT2, AP1M1, AC108925.1, GCNA, ABCD4, FAM229A, TSPAN10, CIAO3, PLA2G2C, SMIM7, ZNF713, RP11-231P20.2, SRSF4, RP4-675G8.3, FLCN, TRIM73, DAPK2, RP11-449H3.1,
AC068044.1, ZNF444, YWHAQP5, FBXL20, GABPB2, HSCB, ZDHHC8BP, NSRP1, C2orf80, AP006285.1, AP006285.2, ZNF101, NDUFB4P8, GP1BA, ZNF7, ST3GAL2, EEF1A1P40, RDH5, TERB2, IVD, NEIL1, ANKDD1A, SLC35E3, AL360294.1, PEX26,
SPATA31C1, RP11-34P1.1, TMC1, MDM4, SAMD4B, IAPP, GPN2, NBR2, RP11-597G23.1, TMPRSS7, RPP14, IDO2, FAM177A1, ARHGAP42P5, NOTO, NPAP1P2, KIAA1958, RP11-1348G14.1, GTF2IRD2, MAGEB10, USE1, TSLIG1, BPIFB5P, FAAP20, REX1BD,
HMGB1P39, ITGA2B, NEK9, RP11-347J14.4, COQ6, ZFR2, ZBTB8A, KLK10, IZUMO1, PSMD9, KRT8P29, RP11-791G16.2, RP11-145A3.4, VTI1BP4, TNFRSF9, TCHP, RP5-859M6.1, PMCHL1, BTBD10P2, AC007325.1, RPL21P135, C9orf85, KCNJ14, EPB41L4A, ILKAP,
AC006014.8, RPL30P11, ARPIN, PROSER3, SETDB2, METTL2B, VENTXP4, ZNF599, DDX51, XXBAC-BCX105G6.12, MILR1, RP11-1016B18.1, ANKLE2, DUSP28, FCAR, NOL9, MS4A5, RP11-266I3.1, DNM1P38, COG8, PHC3, EIF3EP2, DMWD, IRGQ, PPP1R27,
PUS1, PEX16, MLXIP, PCSK7, SMPD3, CBFA2T2, SLC25A34, CSAD, HIF1AN, GNPTG, PRR27, ABCB9, SNX15, VHLL, STKLD1, MAST1, NICN1, CICP23, MRLN, TRMT10B, ANKS3, RP11-44D5.1, CA5A, C3orf70, STMND1,
PCBD2, CENATAC, KCNK6, TMEM145, TRAPPC2, IL40, RPS27L, SPDYE7P, SLC36A3, AMD1P4, GCM1, COX6B2, OR1AB1P, DNAAF8, RSPH3, TSLIG3C, PBOV1, RP11-9E13.4, ARHGAP42P4, MPIG6B, ZNF136, SLC6A16, MRNIP, EXOSC6, ATXN2,
KLHL26, FAM227A, RP13-638C3.6, HMGB3P21, FTLP10, RPS6P20, FBXO43, RP5-961K14.2, NCBP3, TTLL10, GRM6, SMAD2, CA6, ZNF445, RPS18P13, RP11-820K3.3, RP11-644F5.10, MAP3K12, IMMP1L, ARL5C, CEP19, ZNF766, AL354828.2, METTL21A, GMEB1,
TCEANC, RSPH10B2, SWSAP1, CD22, AGO3, ZBTB25, P4HTM, RP11-166O4.4, MORN3, RP11-430G17.1, TYW5, CATSPERD, ZNF763, CLBA1, WDR13, CNKSR3, DNAJC7, STAG3L5P, PANO1, TSPAN31, EMC3-AS1, TAS2R3, NEK8, FLT3LG, TMEM192
